zinc export across plasma membrane
Gallus gallus, Gene Ontology annotations

The directed movement of zinc ions from a cell, into the extracellular region.

Identifier: GO:0140882
Synonyms: zinc ion export from cell
Parent terms: is a zinc ion transmembrane transport; is a export across plasma membrane
Aspect: biological process
Evidence codes: IEA electronic annotation

Genes annotated directly (1):
- TMEM163 (transmembrane protein 163): involved in, IEA
